GO term: actin filament severing
Species: Drosophila melanogaster
Database: Gene Ontology annotations
Description: The process in which an actin filament is broken down into smaller filaments.
Identifier: GO:0051014
Synonyms: F-actin severing
Parent terms: is a actin filament-based process
Child terms with annotated genes: actin filament debranching (1)
Aspect: biological process
Evidence codes: IBA biological aspect of ancestor

Genes annotated directly: involved in, IBA (6):
- CG6873 (uncharacterized protein)
- fliI (flightless I)
- Gel (Gelsolin)
- qua (quail)
- Svil (Supervillin)
- tsr (twinstar)

Further genes annotated to more specific terms (1):
GMF
